# UV protection

Organism: Danio rerio
Source: Gene Ontology annotations
Aspect: biological process
Evidence codes: IEA electronic annotation

Any process in which an organism or cell protects itself from ultraviolet radiation (UV), which may also result in resistance to repeated exposure to UV.

Genes annotated directly (1):
- cpdp (CPD photolyase): involved in, IEA

Identifier: GO:0009650
Synonyms: ultraviolet protection
Parent terms: is a response to UV
